Structure: metacorpus
Species: Caenorhabditis elegans
Database: WormBase anatomy annotations
Description: posterior segment of pharyngeal corpus.
Identifier: WBbt:0003711
Parent terms: is a pharyngeal segment; part of corpus
Child terms with annotated genes: MC neuron (552); I2 neuron (247); I1 neuron (343); MI neuron (320); NSM (2179); mc1 (312); pm4 (595); pm1 (469); M3 neuron (257); M4 neuron (245); I3 neuron (330)
Further genes annotated only to more specific terms: 3666

Genes expressed here (18):
- chs-2 (Chitin synthase chs-2;chitin synthase): WBPaper00004881
- cyp-33E2 (CYtochrome P450 family): WBPaper00038127
- ent-1 (Equilibrative nucleoside transporter 3): WBPaper00024337
- ent-2 (Equilibrative nucleoside transporter 3): WBPaper00024337
- F08B12.4 (uncharacterized protein): WBPaper00036040
- F44A2.5 (MIF4G domain-containing protein): WBPaper00038444
- glt-4 (Amino acid transporter;Putative sodium-dependent excitatory amino acid transporter glt-4): WBPaper00030901
- gon-14 (HAT C-terminal dimerization domain-containing protein): WBPaper00024213
- grd-13 (GRounDhog (hedgehog-like family)): WBPaper00028754
- hid-1 (Protein HID1): uncertain, WBPaper00005281
- mrpl-44 (Large ribosomal subunit protein mL44): WBPaper00038444
- nasp-1 (Protein NASP homolog 1): WBPaper00044013
- ncx-2 (Calx-beta domain-containing protein;Sodium/calcium exchanger membrane region domain-containing protein): WBPaper00043925
- ncx-8 (Sodium/calcium exchanger membrane region domain-containing protein): WBPaper00043925
- nhr-63 (Nuclear Hormone Receptor family): WBPaper00029055
- pha-2 (Homeobox protein HEX homolog pha-2): WBPaper00024328 | partial, WBPaper00024328
- rib-1 (Exostosin-1 homolog): WBPaper00050624
- snpc-1.3 (SNAPc (Small Nuclear RNA Activating Complex) homolog): WBPaper00029055
